Organism: Mus musculus (genes given as human orthologs)
Source: Harmonizome dataset MPO Gene-Phenotype Associations
Set type: phenotype
Association: gene-phenotype associations from phenotyping studies of knockout mice
Measurement: association by various assays depending on phenotype

Genes (8):
- FMN1 (formin 1)
- NABP2 (nucleic acid binding protein 2)
- PCSK5 (proprotein convertase subtilisin/kexin type 5)
- RSPO2 (R-spondin 2)
- SHH (sonic hedgehog signaling molecule)
- SMOC1 (SPARC related modular calcium binding 1)
- TBX3 (T-box transcription factor 3)
- ZBTB16 (zinc finger and BTB domain containing 16)

Gene list: absent fibula
absence of the lateral and shorter of the two bones of the lower leg (Mammalian Phenotype Ontology, MP_0005430)
Link: http://www.informatics.jax.org/searches/Phat.cgi?id=MP:0005430
